# myelofibrosis

Organism: Rattus norvegicus
Source: Rat Genome Database disease ontology annotations
Evidence codes: IMP mutant phenotype; ISO sequence orthology; ISS sequence or structural similarity

A myeloid neoplasm that is located in the bone marrow which results in bone marrow being replaced by fibrous (scar) tissue.

Genes annotated directly (17):
- Asxl1 (ASXL transcriptional regulator 1): ISO PMID:21712540 | disease progression, ISO PMID:23619563
- Jak2 (Janus kinase 2): ISO from OMIM; ISO from CTD PMID:15781101; ISO PMID:15781101; 1 more | treatment, ISO PMID:22796437
- Src (SRC proto-oncogene, non-receptor tyrosine kinase): ISO from ClinVar PMID:25741868
- Ncor2 (nuclear receptor co-repressor 2): ISS from MouseDO
- Ezh2 (enhancer of zeste 2 polycomb repressive complex 2 subunit): ISO from CTD PMID:20601953 | severity, ISO PMID:21921040
- Tp53 (tumor protein p53): disease progression, ISO PMID:26123119
- Hfe (homeostatic iron regulator): susceptibility, ISO PMID:19258483
- Flt3lg (Fms related receptor tyrosine kinase 3 ligand): ISO PMID:21487043
- Mpl (MPL proto-oncogene, thrombopoietin receptor): IMP PMID:19671919; ISO from CTD; ISO from OMIM; 1 more
- Gata1 (GATA binding protein 1): ISO PMID:16127162; ISS from MouseDO
- Ercc1 (ERCC excision repair 1, endonuclease non-catalytic subunit): ISO PMID:23571153
- Myb (MYB proto-oncogene, transcription factor): ISS from MouseDO
- Tgfb1 (transforming growth factor, beta 1): ISO PMID:23462118 | treatment, ISO PMID:23462118
- Calr (calreticulin): ISO from CTD; ISO from OMIM; ISO from ClinVar PMID:24325356; 3 more
- Kmt2a (lysine methyltransferase 2A): exacerbates, ISO PMID:35731275
- Flt3 (Fms related receptor tyrosine kinase 3): ISO PMID:21487043
- Sh2b3 (SH2B adaptor protein 3): ISO from CTD; ISO from OMIM; ISO from ClinVar PMID:25741868

Shown not to apply (2):
- Ercc2 (ERCC excision repair 2, TFIIH core complex helicase subunit): no association, ISO PMID:23716550
- Hfe : no association, ISO PMID:19258483

Further genes annotated to more specific terms (3):
- Mpig6b (megakaryocyte and platelet inhibitory receptor G6b)
- Rbsn (rabenosyn, RAB effector)
- Vps45 (vacuolar protein sorting 45 homolog)

Identifier: DOID:4971
Synonyms: Agnogenic Myeloid Metaplasia; agnogenic myeloid metaplasias; aleukemic myelosis; bone marrow fibroses; Bone Marrow Fibrosis; Chronic Idiopathic Myelofibrosis
Parent terms: is a myeloid neoplasm
Child terms with annotated genes: Familial Myelofibrosis (6)
